# cochlea

Organism: Homo sapiens
Source: TISSUES (Jensen lab), knowledge channel; confidence from 1 to 5
Aspect: BrendaTissueOBO

A division of the bony labyrinth of the inner ear of higher vertebrates that is usually coiled like a snail shell and is the seat of the hearing organ.

Genes annotated directly: confidence 4, UniProtKB-RC (5):
COCH GSDME KCTD12 OTOR SLC26A5

Identifier: BTO:0000267
Parent terms: part of vestibular system
Child terms with annotated genes: cochlear duct (1)
